Organism: Schizosaccharomyces pombe
Source: Gene Ontology annotations
Aspect: molecular function
Evidence codes: ISS sequence or structural similarity; TAS traceable author statement

Genes annotated directly (2):
- tif211 (translation initiation factor eIF2 subunit alpha): enables, TAS PMID:31048492
- tif213 (translation initiation factor eIF2 gamma subunit tif213): enables, ISS

GO term: methionyl-initiator methionine tRNA binding
Binding to methionine-initiator methionine tRNA.
Identifier: GO:1990856
Parent terms: is a tRNA binding
